# antennal basiconic sensillum ab5

Organism: Drosophila melanogaster
Source: FlyBase phenotype annotations (phenotypic class, or the anatomical structure affected)

Small antennal basiconic sensillum innervated by the dendrites of two olfactory receptor neurons, Or82a and Or47a (Couto et al., 2005; Gonzales et al., 2021).

Genes whose perturbation gives this phenotype (1):
- rn (rotund): rn<tod> PMID:24268416

Identifier: FBbt:00067043
Parent terms: is a small basiconic sensillum of antennal segment 3
